# ZNF76 (zinc finger protein 76)

Organism: Homo sapiens
Source: ChEA3, Enrichr query co-occurrence library
Content: the 300 genes that most often appear with the factor in gene lists submitted for enrichment analysis

Co-occurring genes (299):
NCOA3 PRKCSH FANCA BHLHE40 HOOK2 PKN1 LRIG1 CTDSP2 EGR1 PXDN ITM2C DDR2 PDPK1 NEURL1 HHAT MRTFA NCOR2 CDKN1A ZMIZ2 PRNP DDOST SMIM29 DNPEP FBF1 DDIT4
PTPRS VEGFA FOS HOOK1 TRAF3 FLNB CELSR1 GNPDA1 AURKB MLF2 PLEC RALGDS PTP4A3 CACNA1A MLLT6 SLC29A1 BTBD2 PIGQ MRPS7 PLPPR3 CHD6 GDF15 DUSP12 SREBF1 FASN
EHMT2 TXNIP SMAD3 NAPSA ZMYND8 LTBP4 COLEC11 SH3GLB2 HDAC5 PIK3R1 SRCAP JUN LMNA ITPR3 SGK1 POLR1B MEF2D BTG2 PIGU DDR1 RXRA DPYSL2 JUNB BCL9L PITRM1
GSE1 DAB2IP PLD3 NISCH TNK2 BRD2 KDM6B TTYH3 NUMA1 PPARD KDM4B INPPL1 FLOT1 MRPS12 MKNK2 EPRS1 TRAF4 TNRC18 RARA MELTF MXD4 ATN1 MYO18A MIB2 FURIN
ZFP36L1 CIC ID2 NFIL3 HMGA1 FEM1C SGSM2 SREBF2 CUL9 TINAGL1 C1D JADE2 CHD3 ECE1 IRS2 TSC22D3 KHSRP CIRBP ADAM15 LDLR CBX7 CEBPB JUND CHEK2 DUSP6
XBP1P1 FADS1 HECA LONP1 GADD45B IER2 ID1 LENG8 HEXD NDRG1 CDK10 TSC2 CCND3 INF2 GAA DGKZ NOTCH1 PHC2 HYAL1 TPCN1 MFGE8 ANK1 WDR6 AP1G2 PLA2G6
ZBTB7B DHRS3 ABTB1 ALDOA FGFR1 EEIG1 RBCK1 CAMTA2 ZMIZ1 PKM PLXNB2 ARID1A PCBP4 NBEAL2 ATP13A2 ABCA2 NPDC1 GAPDH PDLIM7 TSC22D1 PRRC2A HDAC7 EHD1 MARCKSL1 ACTB
ANKRD11 B3GNT2 CALCOCO1 BMAL1 TPM1 FKBP5 CRTC1 KLF4 ABCB1 CROCC GRB10 PIK3IP1 SOX4 DMTF1 FSCN1 EML2 RNF157 PGAP3 GRN RXRB IER3 LAMA5 HSPG2 PITPNM2 ZFP36
FOXO3 CSTB THRA ATF4 PKD1 SH3PXD2A TCEA2 MIDN BCL6 MXI1 RAP1GAP CADPS2 APOE CEP131 NFKBIA TRIM8 STAT1 ZER1 TBC1D2 AHDC1 H6PD ZFHX3 PHLDA1 MGRN1 TIMP2
SSBP3 PLXNB1 SQSTM1 DNMT3A TEF BIN1 TRIM28 TCF7L1 TCIRG1 ID3 FOSL2 PALM EEF2 LASP1 RHOB PGF CKB MTA1 VARS1 FOXP4 JARID2 TRIB3 ZBTB40 FOXP1 IGF1R
SPHK2 HDAC6 PBXIP1 HIP1R GIGYF1 ABR ZBTB4 NR1D1 LMNB1 BCL2L1 NR4A1 NR5A1 ARAP1 YPEL3 AKAP8L E2F1 CITED2 CSNK1E TNS2 ZBTB20 MYBL2 GPC1 CDC25B AGAP3 FZD9
ITPR1 CUL7 SLC25A23 SLC2A1 BMF WDTC1 CCND1 ANXA6 GRINA NEAT1 ULK1 SORT1 FKBP8 TLE3 SRRM2 SRC HDAC4 SERPINB8 AGRN PLXNA1 SORL1 HEMK1 MINK1 RNASE12
